Organism: Homo sapiens
Source: CellMarker 2.0
Tissue: Bronchial vessel
Condition: normal

Marker genes (1):
- COL15A1 (collagen type XV alpha 1 chain): experiment (PMID 33057196)

Cell type: Bronchial vessel cell, Bronchial vessel
Papers: Capillary cell-type specialization in the alveolus. Nature 2020 (PMID 33057196)
